Organism: Homo sapiens
Source: GenCC gene-disease validity submissions

Genes (1):
- RNU12 (RNA, U12 small nuclear): moderate (autosomal recessive, ClinGen) PMID:27863452 PMID:34085356

Disease: RNU12-related minor spliceopathy disorder
Identifier: MONDO:1060223
